negative regulation of complement activation, lectin pathway
Bos taurus, Gene Ontology annotations

Any process that stops, prevents, or reduces the rate of complement activation by the lectin pathway.

Identifier: GO:0001869
Synonyms: down regulation of complement activation, lectin pathway; down-regulation of complement activation, lectin pathway; downregulation of complement activation, lectin pathway; negative regulation of complement cascade, lectin pathway
Parent terms: is a regulation of complement activation, lectin pathway; is a negative regulation of innate immune response; is a negative regulation of complement activation
Regulates: negatively regulates complement activation, lectin pathway
Aspect: biological process
Evidence codes: IEA electronic annotation

Genes annotated directly (1):
- SERPING1 (serpin family G member 1): involved in, IEA
